# PMC3788328 F1

Organism: Homo sapiens
Source: Enrichr library PFOCR Pathways 2023
Set type: genes read from a pathway figure of a published paper
Resource: https://pfocr.wikipathways.org/

Genes (9):
MCU MTOR RAB2B TRPM2 TRPM8 TRPV1 TRPV2 TRPV5 TRPV6

Study: PMC3788328
